# PMC10363146-41598 2023 38681 MOESM1 ESM.pdf-512-SLK SLK

Organism: Homo sapiens
Source: Enrichr library Rummagene kinases
Set type: gene sets mined from supplementary tables of open-access papers
Resource: https://rummagene.com/

Genes (26):
SAMD4A PHACTR4 SCRG1 P4HB ENDOU ASXL2 SNRPN MARS2 VPS13B GKN1 CFAP418 GALNT2 TMEM64 EXOC6 NEK1 GALNTL6 VPS33A RSPRY1 IQCF5 RRN3P2 AKT3 PLPP1 RRN3 CTTNBP2NL UBE2D1
SNURF

Study: PMC10363146
